infection-induced acute-onset axonal neuropathy
Danio rerio, Alliance of Genome Resources disease annotations

A motor neuron disease characterized by acute onset of progressive muscle weakness and axonal sensorimotor neuropathy following an infection or febrile episode in infancy or early childhood that has material basis in homozygous or compound heterozygous mutation in the RCC1 gene on chromosome 1p35. Affected individuals may have progressive cerebral and cerebellar atrophy and may have recurrent episodes resulting in loss of ambulation, long-term ventilatory support, or early death.

Identifier: DOID:0070798
Synonyms: IIAAN
Parent terms: is a autosomal recessive disease; is a motor neuron disease; is a axonal neuropathy
Evidence codes: IEA electronic annotation

Associated genes (1):
- rcc1 (regulator of chromosome condensation 1): implicated via orthology, IEA based on RCC1 (Hsa)
